Organism: Danio rerio
Source: Alliance of Genome Resources curated wild-type expression
Aspect: zebrafish anatomy

Genes expressed here (18):
- lcp1 (lymphocyte cytosolic protein 1 (L-plastin)): (Segmentation:20-25 somites, RNA in situ) PMID:27489962; (Pharyngula:Prim-5, RNA in situ) PMID:27489962; 1 more
- lgals3bp.1 (galectin 3 binding protein, tandem duplicate 1): (Larval:Protruding-mouth, RNA in situ) PMID:36285351
- klf3 (KLF transcription factor 3): (Pharyngula:Prim-5, RNA in situ) PMID:26015096
- gfi1aa (growth factor independent 1A transcription repressor a): (Pharyngula:Prim-5, RNA in situ) PMID:32814237
- gata2b (GATA binding protein 2b): (Larval:Protruding-mouth, RNA in situ) PMID:25758220; (Hatching:Long-pec, RNA in situ) PMID:25758220
- hbae3 (hemoglobin alpha embryonic-3): (Larval:Days 7-13, RNA in situ) PMID:35667242
- rag1 (recombination activating 1): (Larval:Day 5, RNA in situ) PMID:35667242
- hbbe2 (hemoglobin beta embryonic-2): (Pharyngula:Prim-5, RNA in situ) PMID:29168762
- klf2a (KLF transcription factor 2a): (Pharyngula:Prim-5, RNA in situ) PMID:26015096; (Pharyngula:Prim-25, RNA in situ) PMID:26015096
- lmo2 (LIM domain only 2 (rhombotin-like 1)): (Pharyngula:Prim-5, RT-PCR) PMID:31101894; (Segmentation:5-9 somites, RNA in situ) PMID:31101894; 2 more
- gata1a (GATA binding protein 1a): (Larval:Day 4, RNA in situ) PMID:28803829; (Pharyngula:Prim-5, RNA in situ) PMID:29168762; 1 more
- myb (MYB proto-oncogene, transcription factor): (Larval:Day 4, RNA in situ) PMID:28803829; (Pharyngula:Prim-5, RNA in situ) PMID:29168762; 6 more
- klf1 (KLF transcription factor 1): (Pharyngula:Prim-25, RNA in situ) PMID:26015096; (Pharyngula:Prim-5, RNA in situ) PMID:26015096
- lyz (lysozyme): (Larval:Day 4, RNA in situ) PMID:28803829
- tal1 (T-cell acute lymphocytic leukemia 1): (Pharyngula:Prim-5, RT-PCR) PMID:31101894; (Segmentation:5-9 somites, RNA in situ) PMID:31101894; 4 more
- csf1ra (colony stimulating factor 1 receptor, a): (Hatching:Long-pec, RNA in situ) PMID:31932352
- klf17 (KLF transcription factor 17): (Pharyngula:Prim-25, RNA in situ) PMID:26015096; (Pharyngula:Prim-5, RNA in situ) PMID:26015096
- runx1 (RUNX family transcription factor 1): (Pharyngula:Prim-5, RNA in situ) PMID:29168762; (Pharyngula:Prim-25, RNA in situ) PMID:31101894

Further genes annotated to more specific terms (228):
acer2, acp5a, actb1, adam8a, adora2aa, alas2, apoeb, aqp1a.1, arl4aa, atp5if1a, atp5if1b, avp, baxa, bcl2a, bcl2l1, bco2l, bif1.1, blvra, blvrb, bptf, cahz, ccl25b, ccr9a, cd209, cd22,
cd247, cd247l, cd4-1, cd74a, cd83, cd86, cd8a, cebp1, cebpa, cebpb, cfp, cftr, chd2, chd4b, clic2, coro1a, cpa5, csf1rb, csf3a, csf3b, csf3r, ctps1b, ctsba, ctsc, ctss2.2,
ctsz, cxcr3.1, cxcr3.2, cybb, ddx41, dhrs9, dipk2b, dnmt3bb.1, dock2, dram1, drl, drll.2, drll.3, egr3, eif4e1b, emilin2a, eomesa, eomesb, epb41b, epor, etsrp, etv6, ezh2, f2r, f2r2.2,
f2rl1.1, f2rl1.2, fcer1g, fcer1gl, fermt3a, fli1, fosab, foxp3a, gata2a, gcm2, gfi1b, gh1, glcci1a, glipr2, gpr34l, gpr84, gsr, gypc, havcr1, hbaa1, hbae1.1, hbae1.3, hbba1, hbbe1.1, hbbe3,
hcst, hdr, hemgn, her4.2, hif1ab, hsd3b7, hvcn1, ighm, ight2, ikzf1, il12ba, il12bb, il23a, il4r.1, il4r.2, il7r, inka1b, ino80, irf4a, irf8, itga2b, itm2bb, jak2a, jak3, kdrl,
kirrel2, krcp, lck, lgals9l1, lta4h, ly75, lygl1, mafbb, mfap4.1, mfap4.13, mfap4.2, mir144, mmp13a.1, mmp9, mpeg1.1, mpl, mpp1, mpx, mtfr1, mtfr2, ncf1, ncoa4, ndrg1b, ndrg3a, ndrg3b,
nitr9, nkl.1, nkl.2, nkl.3, nkl.4, notch1a, notch1b, notch2, npm1a, npm1b, npsn, nrros, p2ry12, pax5, pdcd2, pfn1, pgd, piezo1, plac8l1, pls1, ppox, prcp, prdx5, ptpn6, ptprc,
ptprr, pycard, rac2, rag2, reps2, rhof, rhogb, samsn1a, sgk2a, si:ch211-197h24.9, si:ch73-208g10.1, sla1a, slc25a37, slc25a38a, slc25a39, slc29a1b, slc43a3a, slc4a1a, slc7a7, smarca2, smarca4a, smarca5, smchd1, snx3, sod2,
spi1b, srgn, ssrp1a, supt16h, tcirg1b, tfr1a, tfr1b, tfr2, tgfb1b, tmem205, tmem88a, trac, trbc1, trbc2, trim2a, tspo, tyrobp, unc119a1, uros, vegfc, vwf, wasa, wasb, wdhd1, xgb,
zfpm1, zgc:152830, zmiz1a

Structure: hematopoietic cell
A cell of a  hematopoietic lineage.
Identifier: ZFA:0005830
Synonyms: haematopoietic cell; hemopoietic cell
Parent terms: is a cell
Child terms with annotated genes: common myeloid progenitor (14); megakaryocyte erythroid progenitor cell (1); common lymphoid progenitor (4); blood cell (85); granulocyte monocyte progenitor cell (6); leukocyte (116); myeloid cell (77); hematopoietic multipotent progenitor cell (32); lymphoid progenitor cell (11); myeloid lineage restricted progenitor cell (16)
